# normal protein localization to endosome

Organism: Schizosaccharomyces pombe
Source: PomBase single-locus phenotype annotations

A cell phenotype observed in the vegetative growth phase of the life cycle in which the localization of a protein to the endosome(s) is normal (i.e. indistinguishable from wild type).

Genes whose perturbation gives this phenotype (3):
- apm1 (AP-1 complex subunit mu): apm1delta (deletion, microscopy) PMID:31341193
- gga21 (adaptin family protein): gga21delta (deletion, microscopy) PMID:31341193
- ubp4 (ubiquitin hydrolase Ubp4): ubp4delta (deletion, microscopy) PMID:20838651

Identifier: FYPO:0005114
Synonyms: normal protein localisation to endosome; normal protein localization to endosome during vegetative growth
Parent terms: is a normal protein localization during vegetative growth
